Organism: Mus musculus
Source: RegNetwork

Targets (4):
- Gcm2 (glial cells missing homolog 2)
- Msx2 (msh homeobox 2)
- Nfe2 (nuclear factor, erythroid derived 2)
- Tlx3 (T cell leukemia, homeobox 3)

Regulator: Foxn2 (forkhead box N2)
